transmembrane-ephrin receptor activity
Sus scrofa, Gene Ontology annotations

Combining with a transmembrane ephrin to initiate a change in cell activity.

Identifier: GO:0005005
Synonyms: transmembrane-Eph receptor activity
Parent terms: is a ephrin receptor activity
Aspect: molecular function
Evidence codes: IBA biological aspect of ancestor; IEA electronic annotation

Genes annotated directly (4):
- EPHA1 (EPH receptor A1): enables, IEA
- EPHA4 (EPH receptor A4): enables, IBA; IEA
- EPHB1 (EPH receptor B1): enables, IBA; IEA
- EPHB2 (EPH receptor B2): enables, IBA; IEA

Genes annotated directly: enables, IBA (6):
EPHA10 EPHA5 EPHA6 EPHA7 EPHB3 EPHB6
